Transcription factor: SMAD5 (SMAD family member 5)
Species: Homo sapiens
Database: ChEA3 tissue library, lymphatic
Content: genes co-expressed with the factor in samples of this tissue

Co-expressed genes (300):
DOCK1, SOCS6, SPECC1L, MPDZ, NDUFS1, ATL3, ANKRD50, EXOC6B, SLC35F5, SAMD13, TMTC2, SPTLC1, MAGI3, SRGAP2C, CDC42BPA, RLIM, PCDHGB5, VSIG10, CLTC, NCKAP1, PHKA1, PCDHGA4, AMOTL1, USP31, PIGK,
ARHGEF12, SMAD9, YES1, ZZZ3, PLA2R1, LRP6, ZFYVE9, ARHGAP29, ACER3, BTBD3, PPP4R1, ZNF772, CUL5, SEPTIN2, SPIN1, RAB18, ZNF702P, TNPO1, IL6ST, DHX29, JAG1, GPD2, TMED7, MIB1, DYNC1LI2,
PANK3, CNTNAP3P2, NFIA, CDC27, TJP1, TMTC3, DYNC1H1, IBTK, MYO10, RIN2, ITPRID2, STARD8, ZBTB41, FZD6, SLK, IPO11, ZFYVE16, ENAH, EXD2, PTCHD4, NFIB, TANC1, ITGAV, PDCL, CRYBG3,
RNF217, RELL1, FAM20B, CAMSAP2, FAR1, MYO5C, DYRK3, ROCK2, RIMS1, GNS, SHE, APBA1, COPB1, CTNND1, FAT4, RBFOX2, CNTLN, PGAP4, PTPRK, ADGRF5, GNB4, TENM3, CYFIP1, KIF5B, KIAA1586,
RDX, GRIK1, GNAQ, PTPN14, ZNF658, MFAP3, GRPEL2, KLHL23, FOCAD, SMAD6, KIDINS220, DST, WDFY3, TMED2, USP33, LRRC40, GNG12, EIF2AK4, SLC9D1, MAP1B, SRGAP2B, MYH10, TSPAN12, SNTB2, JAG2,
ELAPOR2, FLNB, WRN, DPY19L4, SEPTIN11, CDC50A, SNX13, HECTD1, ODAD2, NME5, RMND5A, DPY19L1, GCOM1, AFDN, NRIP1, MFAP3L, ATP9A, PHACTR2, TSNAX-DISC1, DPY19L3, ARRB1, UGGT2, EDEM3, UBR3, BPNT2,
NUP133, GTF3C4, PIK3C2A, BTBD10, ZNF189, TWF1, CTD-2331H12.8, SLC38A2, GPR176, SEMA3A, SASH1, NHSL2, DOCK7, EFNA5, DNAJC13, FKTN, FZD4, FER, TWSG1, FAM135A, ZSCAN31, HSPD1P16, ZNF521, SEMA6A, HDLBP,
PIEZO2, KBTBD7, CLCN3, CTDSPL, UACA, PTGFRN, PDLIM5, GASK1B, NBAS, SGMS2, RASSF8, WDR3, TM4SF18, PCDHGA2, SEC23A, LAMA4, SCARB2, PLD1, SLC35A5, CACNA2D1, VPS13A, GAS2L3, REEP3, FGD5, THSD1,
AGPS, RNF11, ZNF214, MYO6, SLC16A1, FAM114A1, RGS17, CYP51A1P3, POT1, CARD6, TAL1, DEPDC1, ZNF704, TNFRSF11A, MMP16, TLL1, TEK, CPD, RAB11A, CAPZA2, USP13, VANGL1, TRUB1, SLC35G2, LRCH2,
ZMYM1, NRSN1, PRKAR2A, SBF2, SNRK, CSRNP3, SLC30A9, PSG4, FNBP1L, GPR137C, RASAL2, MBLAC2, HEATR5A, SNX7, ZYG11B, KIF1B, EXOC5, DDB1, PPFIBP1, SHLD2, BMPR2, LDB2, AFAP1L1, RNF14, PECAM1,
ZNF462, POLK, NHSL1, COL4A1, ARHGAP5, CPSF1P1, ATRN, TM9SF2, ZMPSTE24, PLXNA4, FSIP1, SEL1L, RUNX1T1, TBC1D8, CDH13, ERC2, PCDHB10, SLC25A24, USP46, FAR2P2, ZFHX4, OPA1, TMOD2, RIF1, IFT70A,
ICMT, NECTIN3, CEP170, CAND1, CTNNA1, RAC3, ITGB1, SPTBN2, KLHL9, ARHGEF28, IARS1, EPRS1, PIGN, FLRT1, USP22, RAVER2, PROX1, HHIPL1, DYNC1I2, B4GALT6, ZHX1, KBTBD11, HOXD9, TXNRD3, EEF1A1P1
